ESX1 (ESX homeobox 1)
Homo sapiens, ChEA3 tissue library, hematopoietic

Content: genes co-expressed with the factor in samples of this tissue

Co-expressed genes (300):
RP11-507F16.1, CYP3A54P, RP11-25D10.1, AP000350.8, RP11-684B2.5, MRPS6P4, RP11-57B24.2, RP3-354J5.3, OR5M2P, ADCY5, AC008746.9, PDLIM1P2, SIGLEC29P, RP11-69M1.1, CCDC70, ATP6V0CP1, RP11-866E20.1, CTC-559E9.9, HSPD1P8, GRAMD4P1, RBM22P1, MRPL42P3, RP11-15E1.4, RP11-140K17.2, TCHHL1,
KRT18P56, OR4B1, OR56A3, VTI1BP3, RIPPLY1, KRT18P68, RP11-552E4.2, AC004987.10, SMPX, RP4-675G8.3, CALR3, TULP3P1, BET1P1, SIGLEC15, RP1-229K20.8, VN1R8P, PRAMEF34P, RP11-731D1.1, APOBEC4, OR10R2, MORN5, PIEZO1P2, OR13Z3P, RP11-511I11.2, RP5-1065J22.2,
TSSK1A, OR4B2P, CAMK2A, OR7G3, RP11-32D4.1, RNASE9, ERVW-2, RNF133, CTC-559E9.12, VCY, VCY1B, AP000593.5, RAD23BP3, IGLVIV-65, FXYD6P2, ENPP7, FRMPD2B, AC012306.2, SSX11P, ABC7-481722F1.1, RP5-1119A7.11, GFRA3, PHLDB1, ANKRD30BP3, AC010240.3,
GLYCAM1, RP11-448N11.2, RPL23AP56, CCDC63, AC004824.1, AC004824.2, ABCF2P1, RP11-339B21.8, SLC25A3P2, IFNWP9, TGIF2LY, MICG, OR4F14P, TSSK6, AC098826.5, SDR16C6P, RP11-294O2.1, POTEM, SMARCE1P4, GSC2, RP11-546B8.1, METTL17, FAT1P1, ANKK1, KIF18BP1,
RP11-648M2.1, RPS18P1, PRRG4, SIM1, NCAN, OR7E4P, NDUFB11P1, SOAT2, MYO1H, KCNJ18, PPP1R1A, ACTN4P1, ARMC8P1, TAFA3, CCIN, RP11-297K7.1, GLDCP1, VCX3A, AC006335.11, XKRX, TRAV8-6, AC006483.5, RP11-8J9.5, BNIP3P4, SAMD1,
LRRC37A14P, RP11-169K17.2, RP11-431K24.2, PPP3R2, GIP, SLC6A19, RPL9P16, MBL2, IP6K3, ATP5F1EP1, SHCBP1, RP11-613G13.1, RP11-810O3.2, PCSK1, RP1-95L4.2, RP11-680E19.2, PRAMEF14, NLRP13, CTAG1B, CT83, LL0XNC01-131B10.2, TSSK1B, RP11-651J20.1, PHF2P2, RP11-603B24.2,
FTLP1, RNF183, CIR1P2, HNRNPA1P27, AC005255.5, PDIA2, AC091492.2, NHSL1, TGIF2LX, EIF4BP2, GS1-531I17.2, AC092642.1, PVR, RANP7, CLCA2, RBMY1F, CH507-145C22.2, OR8T1P, GGN, RHOJ, LIPG, ENSAP1, SCDP1, USP8, PRSS40A,
ATP4A, F2RL1, RP11-552E4.5, ZDHHC19, TNR, GUCY2EP, RPL30P5, MYPN, CTD-3051L14.13, PRR35, REEP4, HMGN2P40, KICS2, AP000350.6, VN1R21P, BCL7C, EIF4BP4, DUX4L17, PRSS22, CT45A2, OR4X2, RPS26P30, AC093724.2, BP-2171C21.6, HARBI1,
SS18L2P2, SPRR2F, DRD5P2, GUCA1B, RP11-925D8.1, CLRN1, NTAN1, TBL1X, RP11-457D20.2, WFDC1, GLCE, KCNH4, RP11-360A9.3, SEMA3B, RP11-342M3.2, MS4A8, CACNG8, ERCC4, SNX14, RPL23AP86, AP000620.1, RP11-101B14.1, OR11H1, BSNDP1, LL22NC03-30E12.13,
AC010522.1, RALGDS, RYR2, ARL10, RASL11B, AC004004.2, RAB19, USP24P1, FP325317.1, SLC26A9, NMNAT1P4, CFAP99, IGKV7-3, SPHKAP, EYA4, OR7E122P, AFM, INTS6P1, HNRNPA1P13, RP11-144O23.8, PDYN, PKIB, RP11-288C17.1, CCDC74A, ENTREP1,
SMARCE1P5, MEP1A, LMOD3, HTR4, CBX3P6, RP11-458F8.3, CLEC18C, ANGPT2, DENND1A, TSGA10, APPBP2, GATA5, NPSR1, VCX3B, KNCN, HSD17B1P1, AC092638.1, HSPD1P9, STEEP1, CPXM2, SYT13, TENM3, FCF1P6, RP11-343B22.2, TENT5D,
DNAAF4, RPL12P30, CALHM5, HYAL4, CNR2, EML1, RP11-118B18.3, EFCAB8, SLC33A1, FAM124A, LYPD1, ZNF473, TP53RK, VSX2, TAF9BP2, CNMD, MYOZ3, AC005281.1, AMDHD1, COX6CP16, NUTM1, AC132479.4, RP11-325O24.2, DOCK11, STK39
